hsa-miR-3194-3p
Homo sapiens, Harmonizome dataset TargetScan Predicted Nonconserved microRNA Targets

Link: http://www.targetscan.org/cgi-bin/targetscan/vert_70/targetscan.cgi?mirg=hsa-miR-3194-3p
Set type: microRNA
Association: target gene-microRNA associations predicted using nonconserved miRNA seed sequences
Measurement: association by computational motif search

Genes (542):
CRLF3, TMEM14A, GZMK, CSNK1A1L, ASPN, DIRAS2, METTL13, DENND1B, DTX3L, CDCA4, GGTLC2, TRNT1, WWTR1, MS4A4A, ATP8B2, SPPL2C, MLF1, GGTLC1, HESX1, CSRP3, FH, EPHB2, RGN, ADGRF2P, TMEM156,
GGT1, SLC60A2, PTN, BHLHE22, HDAC2, ZFYVE16, SOAT1, FBXL17, CDCA7L, BICD2, WASHC4, ROCK1, KCNMA1, DLST, IKZF3, NTNG1, COQ5, LOXL4, DAP3, GREM2, ARL14EP, CSPG5, SGCB, ZNF337, SERPINA7,
MTMR7, SOST, FGR, SMURF2, THAP8, LINC02909, SYCE1, RPL22L1, CHST5, ELP3, SPMIP6, SLC46A2, P4HA3, RASSF10, HGH1, FBLN1, HDGFL2, LANCL3, FOXI1, BTAF1, GPR146, LRRC38, C9orf163, GFI1B, PIMREG,
GCSAM, TM7SF3, TMEM255A, CCDC78, COL24A1, NMT2, ST3GAL1, CNTFR, GSN, REEP2, LYL1, ZNF146, RBP1, ARHGAP19, ARHGEF10L, COL3A1, RALGPS1, GLYCTK, TMEM214, SYNGR1, DMRTA2, FRMD7, CPLX4, PPIE, CLUH,
DGKI, GPATCH4, CARINH, FAM221B, LSG1, THAP3, SPG7, BTN3A3, IL1RN, GGT6, BTN3A2, OLFML2A, KLF17, LPAR5, FAM161B, CAMK1G, ARHGEF15, CYP4A11, TXNDC17, YWHAH-AS1, LRCH2, MIF4GD, REXO2, TMEM230, SPTB,
SELENOS, SLITRK5, TTC39C, ATXN7L1, BBS4, FBXO41, FDFT1, FBH1, ADCY1, NREP, IDI1, SERPINA4, ARCN1, ARRB1, ASB7, ALKBH5, C5orf22, SEC31A, TCF7, PRMT2, FAM149B1, CEMIP2, PCSK7, FAM90A7, MAP7D3,
DCDC2B, NKD2, PTOV1, MIR646HG, TRIM9, TRIM7, CDX1, GTPBP1, CDX2, GIMAP6, SIRT5, MRPL23, DIS3L2, ORAI1, SEPHS2, ETV7, CORO2A, TPD52L2, GXYLT1, KRTAP2-2, SEZ6, ZNF792, MFHAS1, PHLDB1, CELF6,
DDX18, RXFP3, P3H1, MARCHF8, CDKN2D, PTGDR, FIBIN, STN1, RNF169, PRUNE1, SLC35E2A, ZNF83, LARGE2, PAICS, RIPPLY1, EIF1AX, PML, TTC4, CATSPER1, RABGEF1, RAB9A, KCNA7, YLPM1, TMEM40, THEMIS2,
RBM19, C2CD2, TFDP1, YDJC, WDR47, ARPIN, ABCA12, CDS2, CIMAP3, TNFRSF25, AFDN, CBFA2T3, MAN2B2, CKLF, XKR6, TEX2, SCARA3, RPS19BP1, CIAO3, ZNF70, DNAJC30, HBG2, CYB561, UBR3, TRIM65,
THBS2, HES2, PRKAB1, CDKN1C, TNFRSF1B, GPHN, PRRG4, SPTBN5, CIMAP1A, DCLK1, CPTP, SETBP1, IL22RA2, SLC25A24, SRGN, PARD3B, E2F4, C16orf82, SFMBT1, GRIN3A, LRRC37A3, NAA60, TMEM183A, ZNF507, FLYWCH1,
CNTNAP2, DAZL, ADGRG5, MPC2, YAF2, ZNF233, LIPH, TMEM121, ATP10A, WSB2, ATP8B1, KLHL14, SMAD6, TAPT1, CTDP1, CMIP, ZKSCAN3, GSTM3, TECPR2, PCSK1, DENND3, RAB37, EPB41L1, HSP90AA1, ARID3B,
UBN1, STK25, USP5, TYW3, ZNF547, TSPAN1, STPG1, BTN3A1, CBLN3, CCDC3, CDCA8, CFAP44, NMUR1, KIF16B, MTMR6, ZNF300, SPATA13, KHDRBS1, FAM3C, SPATA31F1, CD163, FER1L5, DCUN1D2, SP7, TTC39A,
DSTYK, RCAN2, PAX5, DDO, NTRK2, FGF1, TPRG1L, ANKRD1, GLB1L2, DCTN5, HERC3, EPHA10, GLIPR1L2, ULBP1, PCYT2, ATP2B2, ITPK1, FNBP1L, TTC13, ZNF562, ZDHHC23, GDF10, RFX6, RNMT, METTL9,
MALT1, SHISA6, FBXO31, BATF3, CRP, FARP1, NUDT16L1, CRIP2, LANCL2, ENSA, SLC45A2, PDXDC1, AP1S2, DENND2B, CDH13, NR3C1, RCC1, RIMS2, SIK3, RBFOX3, MAN1A2, LMNB1, HSF2, TMOD1, PEDS1,
RUFY2, NUTM2G, ADGRA1, BNIPL, MMP16, CFAP418, ATF3, SIM2, ZZEF1, CCDC137, HOXA1, CADPS, C8orf33, THUMPD3, HAPLN4, NRIP3, ZC2HC1C, PAGR1, ZC2HC1A, TES, CBLL2, LOXL2, PAX6, PITX1, ZNF776,
IL24, SRGAP2, COG7, SLC1A3, JADE1, JAG1, LPIN1, KBTBD11, BTRC, SLC41A2, WDR45, GAL3ST3, FBXO8, RIPK1, PTGIR, INSL5, SNRNP25, AZIN1, CHST6, DERL2, SMIM3, MPP2, EPHA3, SHB, KIAA1210,
CIMIP2C, WDCP, GARIN1B, ZNF365, RTL5, SDR42E1, EHD4, B4GALT4, SMAP2, NEK11, CCPG1, CD1D, PLCG1, ZNF117, BAP1, APTX, CLASP1, HS3ST5, NDUFAF6, SSH2, SNRK, ZBED2, IKZF1, L3MBTL1, RAD1,
GTF2I, SCAI, ITPR2, AQP1, ZNF138, MVB12B, DLK1, UBE2D4, IL17D, TAF1C, PGP, MED9, SH2D4A, SLC35F2, OR51E1, PCSK5, SLC26A2, TNIP1, IGSF9B, SLC17A1, MARCHF2, UTP15, STING1, ZSCAN23, PLCXD3,
OSBP2, OAS2, EXT1, PDCD1LG2, FCHSD2, TMTC1, AGXT2, HOXA11, DNAJC22, CALU, DLG3, ARC, PURA, CERS6, CYS1, SPATA33, NDUFA11, YIPF1, SRD5A2, FGFBP3, ZNF705D, FANCC, DENND4B, KCNK5, GYG1,
HYOU1, TMEM127, OSMR, SMOC1, MYO9B, CIMAP1C, CD300E, NCK2, TMEM18, IVL, RAC2, ARID2, WWC1, ZNF488, CD38, ZNF502, ENAH, NMRK1, TMPRSS13, NECAP1, FABP3, OSER1, PSME3IP1, CNN2, CA14,
ATF7, HNRNPUL2, GLIS3, RAPGEF2, TJP2, CCKAR, KBTBD13, CX3CL1, ABCF2, QRSL1, ADPRHL1, CCDC85A, GUCY1A1, TRAM2, SLC9D1, PDE3B, TRPV6, N4BP3, CLEC5A, FNDC4, EFR3B, TP53AIP1, STIMATE, PREPL, PODNL1,
CDC25C, DCAKD, MMP2, LAT2, TMEM11, SPACA4, ZC3H13, TRARG1, MYO10, GID8, RARA, TMC1, RAB11FIP3, OTUD7B, RAD54L2, CUL5, CIAO1
